Transcription factor: NKX2-4 (NK2 homeobox 4)
Species: Homo sapiens
Database: ChEA3 tissue library, breast
Content: genes co-expressed with the factor in samples of this tissue

Co-expressed genes (300):
POLR3GP2, SPEM1, PNPLA1, OR2AQ1P, SPEM2, RP11-23B5.2, IFNWP4, AC018735.1, OR10AA1P, LL22NC03-84E4.11, RP11-46P12.1, FAM90A22, RP11-567B20.1, RP11-537H15.4, IGHEP1, RP11-56P9.6, RP11-446H18.1, RP11-46D6.5, STRADBP1, HIGD1AP17, KRT18P38, RP11-344A7.1, RP11-61K20.1, AK6P1, CTD-2037K23.1,
RP11-191H23.1, RP11-301G19.2, XRCC6P5, FRMPD2B, ZNF660, AC017081.2, RP11-46D6.4, AC005154.7, LRRC74A, RPL7P22, POU4F3, USP17L8, PSORS1C1, CLEC4GP1, RP11-811I15.1, GSTA11P, PSORS1C2, MTCP1, RP11-72M10.4, RP11-384D10.1, TUBB1P1, DUX4L32, RP11-211A18.1, SPZ1, HMGB3P2,
RP11-586E1.1, CTBP2P4, OR5BJ1P, BST1, FAM90A4P, EIF4E1B, SAPCD2P3, UGT3A1, RP11-272G22.3, RP11-393N4.1, TRIL, RP11-81B10.2, OR13K1P, AADACL3, RP3-422G23.4, OR7E111P, AP000721.4, SLC35F4, RPS12P21, MST1L, MADCAM1, CTC-360J11.7, PFN1P12, TUBB8P11, CTD-2126E3.5,
RP11-485B17.10, RPL7P12, USP17L11, ERG, USP17L15, GLB1L, POLR3K, SUN3, HCAR2, HSPA12A, SLC1A7, GJB6, TP53TG5, LCE1A, PRPF38AP1, TMEM72, STX1A, BRCC3P1, OR7E155P, RP11-622O11.5, KB-1027C11.4, OXCT2, CPQ, CH17-13I23.2, CTD-2530H12.5,
TMEM238L, NEXMIF, OR4C48P, FRMPD2, RP1-95L4.3, USP17L17, RP11-687F6.4, RP11-432M8.12, NF1P8, RP11-59E19.3, RPL21P104, USP17L9P, FRMPD3, IZUMO2, NDST2, RP11-432M8.5, AC019109.1, RP11-597D13.7, LDB1, TAF3, SLC60A2, IGKV1OR1-1, MST1P2, RP11-321E2.2, TLL2,
PRELID3A, THSD7B, SCIMP, RYR3, AC073465.1, SYT15, RP11-67P15.1, CLUH, RUNX3, RP11-1281K21.3, RP3-336K20__B.2, KYNUP2, MAGOH2P, USP17L6P, CPNE6, AC009487.6, OTUD4P1, FAM90A24, RP1-40G4P.1, HMGB1P39, USP17L16P, MPPE1P1, WFDC3, USP17L14P, RP11-250H24.6,
ARHGAP42P4, DUX4L46, RP11-359B20.1, CRAT, CHST5, RLN3, PSMB3P2, SLC51B, PFN1P4, ZNF473, ABC7-42404400C24.1, MROH8, NF1P6, RP3-389A20.2, POMGNT1, TUBB8P6, SLC17A4, SLC13A3, PASK, RP11-505K9.4, ARMH3, NKAIN3, PFN1P3, AGMO, RP11-166N6.3,
USP17L10, LHX9, RP11-134E15.1, RPL3P11, CEACAM20, LRRC37A5P, RP11-362I1.2, FAM90A2P, GOLGA8VP, SYT6, AC012078.2, RP1-273G13.1, OR10AK1P, C5orf47, VNN3P, TUBB3P1, FAM90A10, COQ6, BUD23, OR7E108P, RFTN2, ZNF543, ZNF843, ARHGAP42P5, USP17L7,
MLECP1, AFAP1, RP11-432M8.9, RP11-29O6.2, KARS1P2, RP11-62H7.2, FTLP6, RP11-640M9.4, TMUB2, ARPIN, TNFRSF9, PNOC, MAK, AC004893.10, ZNF737, FAM90A9, CFAP68, FAM90A12, RP11-501C14.9, LINC03041, GS1-124K5.12, AC002310.10, HSD17B1, RP4-756H11.5, FAM90A26,
MST1, CTD-2006C1.13, RASGRP4, ZBTB8B, L1TD1, RP11-472B18.1, RXRB, RPL6P25, CH17-60O17.11, IGHVII-44-2D, RP1-34L19.1, TUBB8P10, HSF5, NICN1, USP17L2, TTC41P, MED15, ZNF583, TUBB8P5, SMCO4, MTND2P12, LINC01347, IGKV1OR2-118, MSS51, TUBB4B,
ANXA13, EBPL, TUBB8P3, NUTF2P5, PPIL3, TUBB8P4, CHRNA3, BHLHA15, MAP1LC3C, TCP11X3P, CALHM1, EFHC1, CRIPTO, RP11-760D2.10, REST, ACER2, DUX4L47, RP11-220D10.1, RP11-297L17.6, TUBB8P8, KLHL30, USP45, PRR20A, PRR20B, PRR20D,
PRR20E, AC105342.1, PIGBOS1, RP11-1217F2.21, RP4-777G9.1, USP9YP4, GCK, DENND2A, AC026954.6, ZNF226, LILRA5, ABCB5, CFL1P1, PRR23C, IFT25, ZFP37, FAM161A, NPAS3, TUBB4AP1, DCAF11, RP11-241F15.1, RP11-1H8.4, PRR20C, MEAF6, LRRC37A15P
